Gene set: Dengue virus 1 membrane glycoprotein precursor M (gene: flavivirus polyprotein)
Species: Homo sapiens
Database: Enrichr library Virus-Host PPI P-HIPSTer 2020
Set type: human proteins that interact, or are predicted to interact, with a virus or viral protein
Resource: http://phipster.org/

Genes (32):
ATM, B2M, BAG3, BAIAP2, BRCA1, EP300, FN1, H2AC11, H2AC18, H2AC20, H2AC7, H2AX, H4C1, HSPA5, HSPA8, NPM1, PKN2, RAD23B, SFN, STAT2, STAT3, STX3, STX4, TAP2, TLN1,
YWHAB, YWHAE, YWHAG, YWHAH, YWHAQ, YWHAZ, ZSCAN10
